Organism: Homo sapiens
Source: ChEA3 tissue library, ovary
Content: genes co-expressed with the factor in samples of this tissue

Co-expressed genes (300):
AL137860.1, PROZ, MPPED1, NR1I2, F7, TRABD2B, RP11-1006G14.3, OR4A12P, RP11-72K17.1, TRAV3, OR2R1P, CTC-459F4.7, OR13K1P, TSPAN14, RP11-434C1.4, OR51A10P, SULT1A2, RP11-345K9.3, PRODH2, DSCAM, KCTD13, RPL12P1, RP11-622A1.1, GPLD1, ZNF384,
LECT2, STPG3, RP4-631H13.5, HAAO, PMPCAP1, SERTM2, RP11-445P17.6, GLRX, RP11-1267H10.3, CYP2D6, SLC22A1, F11, CPN1, SNX19P3, AC208162.1, AC225828.1, AC254847.1, AC236040.1, RP11-342M3.2, NPC1L1, TMPRSS6, KRT74, RBP4, SORD, MRC1,
TMEM82, RBPMSLP, HPD, CTC-756D1.1, KIF6, OR7E158P, RP11-478H16.1, RBP5, HNRNPMP1, HYAL1, EPHX2, PKLR, SLC25A39P1, ANGPTL6, AC025335.1, GLS2, TDRD10, TTR, HLF, ADH1A, RP1-209B9.2, HPX, TFR2, GPN3P1, HSD17B6,
SLC22A7, GCNT1P3, FAM86GP, ARG1, MOGAT2, C10orf62, SLC16A13, HRG, OR6C71P, CYP2C58P, BEND2, MAGEB6B, RDH16, APOF, ITIH4, RP3-522J7.5, VTN, ADH1B, ARSL, MTND4P20, TRBV2, RPL23AP17, SARDH, ZC3H7B, CDO1,
NARF, DBH, ITIH1, APOA2, BHMT, TF, MASP1, C8B, SERPINA1, GREM2, LRP5L, SERPINA4, APOA1, CYP7A1, KLKB1, LDHD, PCK1, HGFAC, C8A, RORC, GLYCTK, GDF2, ADH1C, AC114812.5, UNC5CL,
GCGR, GNMT, AGT, PLEKHG7, WAS, CYP2A6, ACOX2, HYAL3, MCM8, PGAM4P2, PGLYRP2, TGIF2P1, AGXT, KHK, ABCC6, ALDH1L1, SLC27A5, PRG4, ALDH4A1, IGFALS, GLYAT, ASPG, G6PC1, CCS, AMBP,
LRRC56, ALDOB, ABCG8, INHBC, SMLR1, APOA5, FKBP15, CD5L, FUOM, ZNF890P, ZNF123P, RP5-966M1.6, PPP1R1A, COLEC11, HAO1, CYP4F2, AZGP1P1, ALG1L10P, SLC25A47, AGMAT, GDF7, SMCO4, GCKR, ADAMTS12, CYP4F11,
ASGR1, SLC38A4, ABAT, GBP7, SERPINC1, EPPIN, PROC, FGA, FTCD, HPR, GSTA2, HJV, STARD10, SLC28A1, GC, PRSS53, CYP4A11, AKR1D1, ADH6, BHMT2, ASPDH, ARL2BPP7, APOA4, C6, AQP7P1,
SLC35C1, CLEC4G, F9, EEF1DP4, RP3-407E4.2, GPD1, MAT1A, NR1I3, CYP2B6, C3P1, RP11-162G10.1, CYP27A1, CYP26A1, SULT2A1, CACNG7, F2, RP11-342F17.1, CYP8B1, DIO1, LIPC, ASGR2, SERPINA6, UPB1, CCL27, MST1P2,
CYP2C8, OR2A4, TBC1D30, GPT, GPR162, RP11-506H20.2, PA2G4P1, CYP2D7, PZP, SLC30A10, SLC6A1, SLC35D1, APOC3, GCK, CIDEB, KNG1, INS-IGF2, EIF4E2P1, A1BG, PAH, C9, DLL1, PON1, ITIH3, SLC10A1,
RP11-162P23.2, PON3, AOC4P, SLC38A3, SLC39A5, ABCB8, BCKDHA, DOK6, FGL1, SERPINF2, AHSG, RP11-390P2.2, RP11-432F4.2, UGT1A1, ACSM2A, CBS, SNAPC4, GCHFR, TREX1, HSD17B13, ZBTB16, APOB, SLC2A2, CHRNA4, ADH4,
REEP6, RP13-1032I1.10, C8G, IYD, ORM1, ACKR5, F10, AFF3, ACADS, AZGP1, SERPINA11, FCN2, RARB, UGT2B4, TTC16, DPYS, CYB5A, SLC13A5, CCL16, CYP2E1, APCS, RP11-47A17.2, MSRB1, DNASE1L3, SCGB2B2

Transcription factor: CREB3L3 (cAMP responsive element binding protein 3 like 3)
